Set: Neoplasms, Squamous Cell
Species: Homo sapiens
Database: Harmonizome dataset HuGE Navigator Gene-Phenotype Associations
Set type: phenotype
Association: gene-phenotype associations by automated GWAS curation
Measurement: genetic association by text-mining

Genes (50):
ABCG2, ABO, ADH1B, AHR, ALDH2, BRAF, CASP10, CASP3, CASP6, CASP7, CASP8, CASP9, CDKN2A, CLPTM1L, CYP1A1, CYP2A6, CYP2E1, CYP3A4, CYP3A5, DNMT3B, EGFR, EPHX1, ERCC1, GPX1, GSTM1,
GSTP1, GSTT1, HLA-G, HMOX1, IL6, KRAS, MDM4, MMP14, MPO, MTHFR, MTR, NAT2, NQO1, OGG1, PIK3CA, POT1, SHMT1, TERF1, TERF2, TERT, TNKS2, TP53, TYMS, XRCC1, XRCC3
